Organism: Rattus norvegicus
Source: Alliance of Genome Resources disease annotations
Evidence codes: IEA electronic annotation

Associated genes (4):
- Crb1 (crumbs cell polarity complex component 1): implicated via orthology, IEA based on CRB1 (Hsa)
- Gnat2 (G protein subunit alpha transducin 2): implicated via orthology, IEA based on gnat2 (Dre)
- Pde6c (phosphodiesterase 6C): implicated via orthology, IEA based on PDE6C (Hsa)
- Rims2 (regulating synaptic membrane exocytosis 2): implicated via orthology, IEA based on RIMS2 (Hsa)

Further genes annotated to more specific terms (21):
- Abca4 (ATP binding cassette subfamily A member 4)
- Adam9 (ADAM metallopeptidase domain 9)
- Cacna1f (calcium voltage-gated channel subunit alpha1 F)
- Cdhr1 (cadherin-related family member 1)
- Cfap418 (cilia and flagella associated protein 418)
- Cnnm4 (cyclin and CBS domain divalent metal cation transport mediator 4)
- Crx
- Dram2 (DNA damage regulated autophagy modulator 2)
- Guca1a (guanylate cyclase activator 1A)
- Gucy2e (guanylate cyclase 2E)
- Pitpnm3 (PITPNM family member 3)
- Poc1b (POC1 centriolar protein B)
- Prom1 (prominin 1)
- Rab28 (RAB28, member RAS oncogene family)
- Rlbp1 (retinaldehyde binding protein 1)
- Rpgr (retinitis pigmentosa GTPase regulator)
- Rpgrip1 (RPGR interacting protein 1)
- Sema4a (semaphorin 4A)
- Tlcd3b (TLC domain containing 3B)
- Ttll5 (tubulin tyrosine ligase like 5)
- Unc119 (unc-119 lipid binding chaperone)

Disease: cone-rod dystrophy
A retinal degeneration that characterized by progressive deterioration of the cone and rod photoreceptor cells.
Identifier: DOID:0050572
Synonyms: cone-rod degeneration; cone rod degenerations; cone-rod dystrophies; cone-rod retinal dystrophies; cone rod retinal dystrophy; CORD
Parent terms: is a monogenic disease; is a fundus dystrophy; is a Hereditary Eye Diseases
Child terms with annotated genes: cone-rod dystrophy 14 (1); cone-rod dystrophy 21 (1); cone-rod dystrophy 22 (1); cone-rod dystrophy 24 (1); cone-rod dystrophy 2 (1); X-linked cone-rod dystrophy 3 (1); X-linked cone-rod dystrophy 1 (1); cone-rod dystrophy 5 (1); cone-rod dystrophy 6 (1); cone-rod dystrophy 3 (1); Newfoundland cone-rod dystrophy (1); cone-rod dystrophy 13 (1); cone-rod dystrophy 10 (1); cone-rod dystrophy 12 (1); cone-rod dystrophy 9 (1); cone-rod dystrophy 15 (1); cone-rod dystrophy 16 (1); cone-rod dystrophy 18 (1); cone-rod dystrophy 19 (1); cone-rod dystrophy 20 (1); Jalili syndrome (1)
